# GOBP_VENTRAL_SPINAL_CORD_DEVELOPMENT

Organism: Mus musculus
Source: MSigDB 2026.2.Mm, GO biological process

ventral spinal cord development

Members (59):
- Abt1 (activator of basal transcription 1)
- Akt1 (Akt serine/threonine kinase 1)
- Arhgap36 (Rho GTPase activating protein 36)
- Ascl1 (achaete-scute family bHLH transcription factor 1)
- Cacna1a (calcium channel, voltage-dependent, P/Q type, alpha 1A subunit)
- Cln8 (CLN8 transmembrane ER and ERGIC protein)
- Dab1 (disabled 1)
- Dbx1 (developing brain homeobox 1)
- Dctn1 (dynactin 1)
- Dicer1 (dicer 1, ribonuclease type III)
- Dll4 (delta like canonical Notch ligand 4)
- Dmrt3 (doublesex and mab-3 related transcription factor 3)
- Dync2h1 (dynein cytoplasmic 2 heavy chain 1)
- Foxn4 (forkhead box N4)
- Foxp1 (forkhead box P1)
- Gata2 (GATA binding protein 2)
- Gbx1 (gastrulation brain homeobox 1)
- Gdpd5 (glycerophosphodiester phosphodiesterase domain containing 5)
- Gigyf2 (GRB10 interacting GYF protein 2)
- Gli2 (GLI-Kruppel family member GLI2)
- Gli3 (GLI-Kruppel family member GLI3)
- Hoxc10 (homeobox C10)
- Hoxd10 (homeobox D10)
- Ift172 (intraflagellar transport 172)
- Ighmbp2 (immunoglobulin mu DNA binding protein 2)
- Isl1 (ISL1 transcription factor, LIM/homeodomain)
- Isl2 (insulin related protein 2 (islet 2))
- Lbx1 (ladybird homeobox 1)
- Lhx1 (LIM homeobox protein 1)
- Lhx3 (LIM homeobox protein 3)
- Lhx4 (LIM homeobox protein 4)
- Lmo4 (LIM domain only 4)
- Lonrf2 (LON peptidase N-terminal domain and ring finger 2)
- Lrp8 (low density lipoprotein receptor-related protein 8, apolipoprotein e receptor)
- Mir17 (microRNA 17)
- Mir18 (microRNA 18)
- Mir19a (microRNA 19a)
- Mir19b-1 (microRNA 19b-1)
- Mir20a (microRNA 20a)
- Mir92-1 (microRNA 92-1)
- Mnx1 (motor neuron and pancreas homeobox 1)
- Nfe2l1 (nuclear factor, erythroid derived 2,-like 1)
- Nkx2-2 (NK2 homeobox 2)
- Olig2 (oligodendrocyte transcription factor 2)
- Olig3 (oligodendrocyte transcription factor 3)
- Pax6 (paired box 6)
- Phox2a (paired-like homeobox 2a)
- Ptch1 (patched 1)
- Reln (reelin)
- Scyl1 (SCY1-like 1 (S. cerevisiae))
- Scyl3 (SCY1-like 3 (S. cerevisiae))
- Sertm2 (serine rich and transmembrane domain containing 2)
- Shh (sonic hedgehog signaling molecule)
- Sox1 (SRY (sex determining region Y)-box 1)
- Tbx20 (T-box 20)
- Tctn1 (tectonic family member 1)
- Vldlr (very low density lipoprotein receptor)
- Vstm5 (V-set and transmembrane domain containing 5)
- Zc4h2 (zinc finger, C4H2 domain containing)

Exact source: GO:0021517
